# CEBPZ human tf ARCHS4 coexpression

Organism: Homo sapiens
Source: Enrichr library ARCHS4 TFs Coexp
Set type: genes whose expression correlates most with the named gene across public RNA-seq samples
Resource: http://amp.pharm.mssm.edu/archs4

Genes (299):
CLSPN, USP44, SSB, PPAT, EMG1, ANKRD18CP, RARS1, TCEA1, GART, UGP2, XRCC6, ZSCAN10, USO1, PRDX1, CENPU, HSPA9, KIF11, PUS7, MRS2, LARP4, CYP2S1, PSMA2, C13orf42, HAUS6, CECR2,
HSPE1, PTMA, KPNB1, DCP2, SUMO1, NR6A1, MRPL39, UTP18, NAA15, SALL4, EIF3M, GGCT, RFC4, QSER1, SNRPG, RAN, ABHD12B, RNF138, DNMT3B, ZNF121, MRPL3, SNRPF, EIF1AX, ABCE1, TGS1,
HSP90AB1, DHX33, CCNC, HMGB3, CSE1L, JADE1, WDHD1, MTHFD2, ABRACL, NUDT21, JARID2, SNRPA1, TIMM23, EPHX3, NANOG, UNG, PSMA4, TXLNG, ZFP42, PMAIP1, G3BP1, PAICS, MRPL50, BEND3, CNMD,
ERCC6L, SNRPN, LSM5, PRPF40A, PTGES3, PAK1IP1, OIP5, VRTN, UTP6, RFC3, LYPLA1, RTRAF, EEF1E1, IGF2BP1, PCNA, LYAR, DDX18, IGF2BP3, SUPT16H, EPHA1, ETF1, HMGB1, SEMA6A, RRAS2, RPL39L,
DEPDC1B, TRIM71, TRMT10C, GNL3, TCP1, PRDM14, GULP1, DSCC1, KNOP1, SRSF7, RPF2, PAWR, AKIRIN1, MTA3, CCT5, CCT2, CDC123, SINHCAF, RFC1, SEPHS1, PRKCI, NLN, MSH2, BUB1, PSMA5,
VASH2, PSMD14, POLA1, CDCA7L, GMNN, AMD1, LARP7, RRP15, IARS1, HMMR, EXO1, PARP1, HEATR1, ERVMER34-1, RP11-240B13.2, FZD7, NAE1, SLC7A3, ANOS1, GINS1, HSPD1, LSM3, XRN2, XPO1, XRCC5,
EXOSC9, TAF9, ZC3H15, PA2G4, DNAJC2, MIS18A, ILF2, HELLS, MRPL13, TAF4B, ROR1, HNRNPF, DNTTIP2, ESRP1, CDYL, AASS, APELA, SSBP1, SF3A3, ADSL, LIN28A, SDAD1, ESF1, DLGAP5, DEK,
RPL22L1, CENPN, HHLA1, ATIC, CDC25A, MAD2L1, MCM10, WDR12, DESI2, PSMA3, ZNF732, MCM3, RSL1D1, SAE1, PPP1CC, CDCA2, DCPH1, U2SURP, CACYBP, MGME1, PHC1, GPATCH4, POMP, VSIG10, NDUFAF4,
TARS1, PRDX3, MRPL32, TERF1, SET, NDC1, CTPS1, RBPMS2, NOLC1, ORC1, IWS1, DCAF13, SNRPE, CKS1B, DENR, SYNCRIP, WDR43, CCNB1, STK26, PARPBP, BUB1B, RAD51AP1, NIP7, MPHOSPH10, DDX46,
NME1, IPO5, VRK1, EIF2S1, TIMCC, SRRM1, TMEM97, CDC6, RCC2, TSR1, NCAPG, SLIRP, TXNDC17, RBBP8, NIFK, SRSF1, DPPA4, PSIP1, CCT8, BCAT1, SKA3, USP28, PODXL, TENT5B, TOMM5,
SMC3, POU5F1, HNRNPA2B1, ZNF281, WDR75, SMARCC1, POLR3G, NASP, SERBP1, ZWILCH, PUM3, CCT6A, PSMD12, NPM1, SLC16A1, RIF1, LTV1, SLC39A10, KIF20B, DDX21, HAT1, MCM6, EIF3E, SRSF10, BRIX1,
DLD, GTPBP4, LDHB, HNRNPC, NUDT15, NAA50, LARS1, CHEK1, HNRNPD, HAUS1, RSL24D1, PFDN4, CRIPTO, NOP58, MSH6, NLGN4X, ACTL6A, CCT3, EIF3A, CCT4, SNRPD3, BCCIP, BZW1, H2AZ1
